# autosomal recessive spinocerebellar ataxia 4

Organism: Homo sapiens
Source: Rat Genome Database disease ontology annotations
Evidence codes: EXP inferred from experiment; IAGP association of genotype and phenotype

An autosomal recessive cerebellar ataxia characterized by ataxic gait with spasticity, hyperreflexia of the lower limbs, and mitochondrial defects that has material basis in homozygous or compound heterozygous mutation in the VPS13D gene on chromosome 1p36.22-p36.21.

Genes annotated directly (1):
- VPS13D (vacuolar protein sorting 13 homolog D): EXP from CTD; IAGP from ClinVar; IAGP from OMIM; 6 more

Identifier: DOID:0111611
Synonyms: autosomal recessive cerebellar ataxia-saccadic intrusion syndrome; SCA24; SCAR4; SCASI; spinocerebellar ataxia 24; spinocerebellar ataxia with saccadic intrusions
Parent terms: is a autosomal recessive cerebellar ataxia
